GO term: xanthine transport
Species: Drosophila melanogaster
Database: Gene Ontology annotations
Description: The directed movement of xanthine into, out of or within a cell, or between cells, by means of some agent such as a transporter or pore. Xanthine (2,6-dihydroxypurine) is a purine formed in the metabolic breakdown of guanine, but is not present in nucleic acids.
Identifier: GO:0042906
Synonyms: xanthine transmembrane transport
Parent terms: is a purine nucleobase transport
Aspect: biological process
Evidence codes: IMP mutant phenotype

Genes annotated directly (1):
- w (white): involved in, IMP PMID:117796
